Phenotype: regulation of Notch signaling pathway
Species: Danio rerio
Database: ZFIN single-gene phenotypes, by affected structure or process
Description: Any process that modulates the frequency, rate or extent of the Notch signaling pathway.
Identifier: GO:0008593
Synonyms: regulation of N signaling pathway; regulation of N signalling pathway; regulation of Notch signalling pathway
Parent terms: is a regulation of signal transduction
Regulates: regulates Notch signaling pathway
Child terms with annotated genes: negative regulation of Notch signaling pathway (1)
Aspect: biological process

Genes whose perturbation gives this phenotype (1):
- pappa2 (pappalysin 2): (disrupted) um13Tg + MO2-pappa2 + MO4-tp53 ZDB-PUB-140923-23; (disrupted) um13Tg + MO1-pappa2 + MO4-tp53 ZDB-PUB-140923-23; (disrupted) um13Tg + MO3-pappa2 + MO4-tp53 ZDB-PUB-140923-23

Further genes annotated to more specific terms (1):
- ptbp1a (polypyrimidine tract binding protein 1a)
